dendrite morphogenesis (GO:0048813)
Drosophila melanogaster, FlyEnrichr library GO Biological Process 2018

Set type: genes annotated to a Gene Ontology biological process

Genes (140):
ab, Abl, acj6, Actbeta, amos, AMPKalpha, ara, ash2, babo, Bap55, br, brm, BuGZ, Cdc42, CG10431, CG11398, CG11584, CG17118, CG2116, CG32564, CG4328, CG6701, CG8765, CG9705, Chi,
chn, ci, cnc, comm, ct, Cul3, cwo, D, dally, Dark, Dcr-1, Dhc64C, Dlic, dom, Dref, Drgx, drl, Dronc, E(Pc), E(spl)m8-HLH, EcR, ems, ena, Fmr1, foxo,
fra, fru, fs(1)h, ftz-f1, futsch, gcm, gcm2, Girdin, GlnRS, GlyRS, Gnf1, ham, Hand, HDAC1, hid, jim, kay, Khc, kn, Lis-1, lola, meigo, Mical, Mtp, Nak,
NetA, NetB, nompA, nanos, Nrg, nub, nudE, Optix, p120ctn, path, pho, Pi3K92E, pira, Poxm, prel, pros, Prosap, Ptp69D, pum, put, Rab5, Rac1, Rel, retn, Rfx,
Rho1, rictor, robl, robo1, RunxA, S6k, scro, Sema1a, Sema2a, Sema2b, seq, shn, shot, shrb, Sin1, sli, SMC1, Smox, Snoo, Snr1, Sox14, sqz, stan, Sumo, Tbcd,
TER94, Tm1, Toll-6, mTor, trc, TrpRS, tum, tup, Ube3a, Ulp1, usp, velo, vvl, wit, Wnt5
